PMC5464771-elife-23190-fig1.xlsx-Venn Analysis - Down-Regulated-204 Elements Included Exclusively In 6 4 kPa
Homo sapiens, Enrichr library Rummagene signatures

Study: PMC5464771
Set type: gene sets mined from supplementary tables of open-access papers
Resource: https://rummagene.com/

Labelled down (113):
- GSPT2 (G1 to S phase transition 2)
- IGBP1C (IGBP1 family member C)
- MUC20 (mucin 20, cell surface associated)
- PAIP2B (poly(A) binding protein interacting protein 2B)
- LUC7L3 (LUC7 like 3 pre-mRNA splicing factor)
- POLR3GL (RNA polymerase III subunit GL)
- MAP3K7CL (MAP3K7 C-terminal like)
- GTPBP10 (GTP binding protein 10)
- NFRKB (nuclear factor related to kappaB binding protein)
- APBB1 (amyloid beta precursor protein binding family B member 1)
- ATP2A3 (ATPase sarcoplasmic/endoplasmic reticulum Ca2+ transporting 3)
- RCAN3 (regulator of calcineurin 3)
- AMIGO1 (adhesion molecule with Ig like domain 1)
- ANKRD26 (ankyrin repeat domain 26)
- EHD3 (EH domain containing 3)
- RXRB (retinoid X receptor beta)
- MEGF9 (multiple EGF like domains 9)
- LPIN1 (lipin 1)
- CBR4 (carbonyl reductase 4)
- FHIT (fragile histidine triad diadenosine triphosphatase)
- MAPK3 (mitogen-activated protein kinase 3)
- MAP3K5 (mitogen-activated protein kinase kinase kinase 5)
- NDUFAF7 (NADH:ubiquinone oxidoreductase complex assembly factor 7)
- CLDN15 (claudin 15)
- GDPD3 (glycerophosphodiester phosphodiesterase domain containing 3)
- ABCA7 (ATP binding cassette subfamily A member 7)
- FKBP8 (FKBP prolyl isomerase 8)
- AGER (advanced glycosylation end-product specific receptor)
- SIGLEC6 (sialic acid binding Ig like lectin 6)
- FUZ (fuzzy planar cell polarity protein)
- EML3 (EMAP like 3)
- COL9A2 (collagen type IX alpha 2 chain)
- DIP2B (DIP2 acetate--CoA ligase B (putative))
- ITGA6 (integrin subunit alpha 6)
- RTL6 (retrotransposon Gag like 6)
- NHSL2 (NHS like 2)
- KCNMB4 (potassium calcium-activated channel subfamily M regulatory beta subunit 4)
- CLCN7 (Cl-/H+ antiporter 7)
- ORMDL3 (ORMDL sphingolipid biosynthesis regulator 3)
- NNT (nicotinamide nucleotide transhydrogenase)
- EHMT1 (euchromatic histone lysine methyltransferase 1)
- NAP1L2 (nucleosome assembly protein 1 like 2)
- RABAC1 (Rab acceptor 1)
- GPR15 (G protein-coupled receptor 15)
- HDAC6 (histone deacetylase 6)
- ANO8 (anoctamin 8)
- ASB1 (ankyrin repeat and SOCS box containing 1)
- CDK5RAP3 (CDK5 regulatory subunit associated protein 3)
- FAM149B1 (family with sequence similarity 149 member B1)
- GRAMD1A (GRAM domain containing 1A)
- RBM41 (RNA binding motif protein 41)
- CHCHD7 (coiled-coil-helix-coiled-coil-helix domain containing 7)
- MTIF3 (mitochondrial translational initiation factor 3)
- FRAT1 (FRAT regulator of Wnt signaling pathway 1)
- RGL2 (ral guanine nucleotide dissociation stimulator like 2)
- ITIH4 (inter-alpha-trypsin inhibitor heavy chain 4)
- ADAM28 (ADAM metallopeptidase domain 28)
- HOXB2 (homeobox B2)
- POLD4 (DNA polymerase delta 4, accessory subunit)
- DRAM2 (DNA damage regulated autophagy modulator 2)
- OGFOD2 (2-oxoglutarate and iron dependent oxygenase domain containing 2)
- SIPA1L3 (signal induced proliferation associated 1 like 3)
- HABP4 (hyaluronan binding protein 4)
- MAEA (macrophage erythroblast attacher, E3 ubiquitin ligase)
- CLN3 (CLN3 lysosomal/endosomal transmembrane protein, battenin)
- SLC35E3 (solute carrier family 35 member E3)
- PLEKHA2 (pleckstrin homology domain containing A2)
- FCSK (fucose kinase)
- FAM219B (family with sequence similarity 219 member B)
- AKTIP (AKT interacting protein)
- LHPP (phospholysine phosphohistidine inorganic pyrophosphate phosphatase)
- CLCN3 (Cl-/H+ antiporter 3)
- CRYGA (crystallin gamma A)
- CD33 (CD33 molecule)
- ANKRD49 (ankyrin repeat domain 49)
- DDIT3 (DNA damage inducible transcript 3)
- PRKCA (protein kinase C alpha)
- CRTAP (cartilage associated protein)
- IGBP1 (immunoglobulin binding protein 1)
- PARP4 (poly(ADP-ribose) polymerase family member 4)
- PAQR8 (progestin and adipoQ receptor family member 8)
- COLGALT2 (collagen beta(1-O)galactosyltransferase 2)
- IQSEC1 (IQ motif and Sec7 domain ArfGEF 1)
- CREBL2 (cAMP responsive element binding protein like 2)
- FIG4 (FIG4 phosphoinositide 5-phosphatase)
- KLHDC2 (kelch domain containing 2)
- SBF1 (SET binding factor 1)
- TSLIG3C (tRNA splicing ligase complex subunit 3C)
- CALM1 (calmodulin 1)
- LRATD2 (LRAT domain containing 2)
- PHKA2 (phosphorylase kinase regulatory subunit alpha 2)
- PTPRCAP (protein tyrosine phosphatase receptor type C associated protein)
- BLCAP (BLCAP apoptosis inducing factor)
- PRCP (prolylcarboxypeptidase)
- PPP2R5B (protein phosphatase 2 regulatory subunit B'beta)
- GMPR2 (guanosine monophosphate reductase 2)
- HDAC10 (histone deacetylase 10)
- LMTK3 (lemur tail kinase 3)
- ATP6V1G1 (ATPase H+ transporting V1 subunit G1)
- GMIP (GEM interacting protein)
- KDM4C (lysine demethylase 4C)
- PLXDC1 (plexin domain containing 1)
- NEIL1 (nei like DNA glycosylase 1)
- B3GALT4 (beta-1,3-galactosyltransferase 4)
- PRR13 (proline rich 13)
- RMDN1 (regulator of microtubule dynamics 1)
- FCRL6 (Fc receptor like 6)
- KLC4 (kinesin light chain 4)
- PRR12 (proline rich 12)
- CAPN2 (calpain 2)
- PXMP4 (peroxisomal membrane protein 4)
- RFNG (RFNG O-fucosylpeptide 3-beta-N-acetylglucosaminyltransferase)
- CMTM8 (CKLF like MARVEL transmembrane domain containing 8)
